GBX2 (gastrulation brain homeobox 2)
Homo sapiens, ChEA3, Enrichr query co-occurrence library

Content: the 300 genes that most often appear with the factor in gene lists submitted for enrichment analysis

Co-occurring genes (296):
NCOA3, GLI2, SOX2, OTX2, IRX3, DUSP6, PITX2, EPHA4, LEF1, INHBB, ZIC2, BHLHE40, AURKB, PAX6, SOX9, NPPC, KLF4, EGR1, IGFBP2, GATA3, NR5A2, SPRY4, LPAR1, MSX1, NR2F2,
EN2, PXDN, EN1, FOS, MEIS2, CELSR1, LHX9, ZIC3, FOXD3, IRX5, CCN2, NTN1, NGFR, FST, LRIG1, TINAGL1, SOX11, CCN1, ZIC1, FOXC1, INSM1, HHAT, EBF3, LHX2, TFAP2C,
POU4F1, DLEC1, BMP4, PROX1, DLX2, DUSP4, IRX2, POU3F1, PAX3, ATF3, CACNA1A, FZD10, LMX1B, GAD1, TBX3, EOMES, CXXC1, SLC6A2, MSX2, BMP7, SHOX2, HOOK2, MYC, FOXB1, IGFBP3,
SALL1, PTP4A3, DLX1, HMGA2, IRX1, ARL4C, GATA2, OSER1, NELL2, NR4A2, IGFBP5, ETV4, SP8, SOX1, EGR2, NR2F1, PCDH8, SFRP1, TGFBI, CXCR4, ID3, ID2, EFNA2, MEIS1, TFAP2A,
KIT, EPHA2, MAFB, NPTX2, FZD9, NEFL, CDKN1A, SIX1, EGLN3, PLPPR3, SGK1, ZIC5, FOXC2, WNT5A, EBF1, VSIG2, ZFP36L1, EBF2, SALL3, CDH19, GATD3, CBLN1, POU3F3, CDH4, BCL11A,
FOXA2, CDKN1C, ZFHX3, GDF15, ESRRG, SP5, BDNF, SULF1, SPRY1, ID4, CYP26B1, TBX15, SLIT2, COL2A1, ONECUT2, LHX6, FOXD1, SHISA2, MECOM, PRDM1, TWIST2, KLF2, TFAP2B, CHD6, SOX17,
SFRP2, MSC, SOX4, JUN, SATB2, THBS1, CHEK2, ALX4, PGF, LHX1, ISL1, PITX1, ID1, COL18A1, FOXA1, FZD7, ADM, HEY2, SOX21, LYPD1, RGS16, COL5A1, FN1, LHX8, CADM1,
TGIF1, POU3F2, COL4A2, DDR2, TCF7L2, ETV5, GFPT2, EFNA5, GDNF, WNT7B, SERPINE2, NFIB, MN1, ALDH1A2, DDIT4, MYCN, DLK1, CASZ1, HAS2, HOXB3, PDE10A, AFF3, LOXL2, CXCL12, SEMA6A,
MAF, SERPINB8, GATA4, EGR3, GATA6, ALDH1A3, MYBL2, EFNB2, SOX3, HOXB2, FOXG1, SHISA3, VGF, TGFB2, HEY1, CPA4, AXIN2, TBX2, TWIST1, RORA, KIF26B, MRTFA, GADD45A, FGFR2, DKK1,
LHX5, CRABP2, CD44, NEUROG2, ELAVL2, SOCS3, ZEB2, SLC16A3, HOOK1, DLX5, CCND2, CCND1, PRDM14, NRARP, TENM4, PHLDA1, GSC, SULF2, MLF2, GLI3, ECEL1, LAMA1, DUSP5, RUNX1T1, APOE,
STC2, TUBB2B, GADD45G, DACH1, EPAS1, PMAIP1, LMX1A, HS3ST3B1, FGFR1, CCL2, RUNX1, SPRY2, GADD45B, WT1, CDX2, COL1A1, LGALSL, ACKR3, SOCS2, KLF5, FZD5, DNPEP, CRMP1, GAP43, ETV1,
SERPINE1, EYA1, FOXF2, ETS1, DPYSL2, MYB, NOL3, HOXA5, EVX1, CYP1B1, CYP26A1, DLX6, ZIC4, PIPOX, LRRN2, SALL4, CRABP1, GRB10, FZD2, TSHZ3, ZBTB16
